Set: Tented mouth
Species: Homo sapiens
Database: Enrichr library DisGeNET
Set type: genes associated with a disease
Resource: https://www.disgenet.org

Genes (37):
ALDH6A1, ATRX, CCDC88A, CHAMP1, DCHS1, DEAF1, DIS3L2, EEF1A2, FAT4, FLII, FOXG1, IER3IP1, IL1RAPL1, IQSEC2, KCNJ6, MBD5, MECP2, MED25, MEIS2, NEXMIF, NXN, PAX3, PGAP3, PIGN, PIGO,
PIGV, PIGW, PPP2R1A, PREPL, RAI1, ROR2, RSPRY1, SHH, SLC25A46, TBCK, TMEM237, ZNHIT3
